Organism: Homo sapiens
Source: Harmonizome dataset GO Biological Process Annotations 2015
Set type: biological process

Genes (38):
- PRKCH (protein kinase C eta)
- SFN (stratifin)
- SRSF6 (serine and arginine rich splicing factor 6)
- MAFG (MAF bZIP transcription factor G)
- GDF3 (growth differentiation factor 3)
- KRT36 (keratin 36)
- HES1 (hes family bHLH transcription factor 1)
- TRIM16 (tripartite motif containing 16)
- VDR (vitamin D receptor)
- AQP3 (aquaporin 3 (Gill blood group))
- KDF1 (keratinocyte differentiation factor 1)
- BMP4 (bone morphogenetic protein 4)
- KEAP1 (kelch like ECH associated protein 1)
- HOXA7 (homeobox A7)
- ATOH1 (atonal bHLH transcription factor 1)
- EZH2 (enhancer of zeste 2 polycomb repressive complex 2 subunit)
- MED1 (mediator complex subunit 1)
- CD109 (CD109 molecule)
- MACROH2A1 (macroH2A.1 histone)
- HEY2 (hes related family bHLH transcription factor with YRPW motif 2)
- MSX2 (msh homeobox 2)
- MAFF (MAF bZIP transcription factor F)
- REG3G (regenerating family member 3 gamma)
- DLL1 (delta like canonical Notch ligand 1)
- IL20 (interleukin 20)
- ROCK1 (Rho associated coiled-coil containing protein kinase 1)
- SFRP4 (secreted frizzled related protein 4)
- KRT84 (keratin 84)
- ERRFI1 (ERBB receptor feedback inhibitor 1)
- ALOX15B (arachidonate 15-lipoxygenase type B)
- TP63 (tumor protein p63)
- ROCK2 (Rho associated coiled-coil containing protein kinase 2)
- NOTCH1 (notch receptor 1)
- REG3A (regenerating family member 3 alpha)
- GRHL2 (grainyhead like transcription factor 2)
- NCOA3 (nuclear receptor coactivator 3)
- MACROH2A2 (macroH2A.2 histone)
- CYP27B1 (cytochrome P450 family 27 subfamily B member 1)

Gene list: regulation of epidermal cell differentiation
Any process that modulates the frequency, rate or extent of epidermal cell differentiation. (Gene Ontology, GO_0045604)
Link: http://amigo.geneontology.org/amigo/term/GO:0045604
